USB1
Homo sapiens, miEAA, miRTarBase mature

microRNAs (19):
hsa-miR-4524a-3p, hsa-miR-765, hsa-miR-4644, hsa-miR-26a-5p, hsa-miR-4784, hsa-miR-3125, hsa-miR-185-5p, hsa-miR-26b-5p, hsa-miR-4524b-3p, hsa-miR-6825-5p, hsa-miR-6077, hsa-miR-4306, hsa-miR-6859-5p, hsa-miR-4779, hsa-miR-3916, hsa-miR-6758-5p, hsa-miR-7106-5p, hsa-miR-3150b-3p, hsa-miR-6856-5p
